enzyme-linked receptor protein signaling pathway
Mus musculus, Gene Ontology annotations

The series of molecular signals initiated by an extracellular ligand binding to a receptor on the surface of the target cell, where the receptor possesses catalytic activity or is closely associated with an enzyme such as a protein kinase, and ending with the regulation of a downstream cellular process, e.g. transcription.

Identifier: GO:0007167
Synonyms: enzyme linked receptor protein signaling pathway; enzyme linked receptor protein signalling pathway
Parent terms: is a cell surface receptor signaling pathway
Child terms with annotated genes: receptor guanylyl cyclase signaling pathway (13); cell surface receptor protein tyrosine kinase signaling pathway (440); cell surface receptor protein serine/threonine kinase signaling pathway (212); cell surface receptor protein tyrosine phosphatase signaling pathway (1); leukemia inhibitory factor signaling pathway (8)
Aspect: biological process
Further genes annotated only to more specific terms: 639
Evidence codes: IBA biological aspect of ancestor; IDA direct assay; IEA electronic annotation; IGI genetic interaction; IMP mutant phenotype

Genes annotated directly (16):
- Musk (muscle, skeletal, receptor tyrosine kinase): involved in, IMP (positively regulates skeletal muscle acetylcholine-gated channel clustering) PMID:14622576; IDA PMID:18848351; IDA PMID:18957220; IGI with Musk PMID:8653787
- Dok7 (docking protein 7): involved in, IMP (positively regulates skeletal muscle acetylcholine-gated channel clustering) PMID:14622576; IDA PMID:18848351; IDA PMID:18957220; IGI with Musk PMID:8653787; 1 more
- Jak2 (Janus kinase 2): acts upstream of or within, IDA (occurs in T cell) PMID:8022486
- Gas6 (growth arrest specific 6): acts upstream of or within, IGI with Axl PMID:9395235
- Jak3 (Janus kinase 3): acts upstream of or within, IDA (occurs in T cell) PMID:8022486
- Agrn (agrin): involved in, IMP (positively regulates skeletal muscle acetylcholine-gated channel clustering) PMID:14622576; IDA PMID:18848351; IDA PMID:18957220; IGI with Musk PMID:8653787
- Crk (Crk proto-oncogene, adaptor protein): involved in, IMP (positively regulates skeletal muscle acetylcholine-gated channel clustering) PMID:14622576; IDA PMID:18848351; IDA PMID:18957220; IGI with Musk PMID:8653787; 1 more
- Lrp4 (low density lipoprotein receptor-related protein 4): involved in, IMP (positively regulates skeletal muscle acetylcholine-gated channel clustering) PMID:14622576; IDA PMID:18848351; IDA PMID:18957220; IGI with Musk PMID:8653787
- Syk (spleen tyrosine kinase): acts upstream of or within, IDA PMID:7744830
- Crkl (Crk like proto-oncogene, adaptor protein): involved in, IMP (positively regulates skeletal muscle acetylcholine-gated channel clustering) PMID:14622576; IDA PMID:18848351; IDA PMID:18957220; IGI with Musk PMID:8653787; 1 more
- Lrp1 (low density lipoprotein receptor-related protein 1): involved in, IMP (occurs in lung; occurs in smooth muscle cell of the pulmonary artery) PMID:31023188
- Jak1 (Janus kinase 1): acts upstream of or within, IDA (occurs in T cell) PMID:8022486 | involved in, IEA
- Fnta (farnesyltransferase, CAAX box, alpha): involved in, IMP (positively regulates skeletal muscle acetylcholine-gated channel clustering) PMID:14622576; IDA PMID:18848351; IDA PMID:18957220; IGI with Musk PMID:8653787
- Rac1 (Rac family small GTPase 1): involved in, IGI with Fnta (positively regulates skeletal muscle acetylcholine-gated channel clustering) PMID:14622576
- Farp1 (FERM, ARH/RhoGEF and pleckstrin domain protein 1): involved in, IGI with Fnta (positively regulates skeletal muscle acetylcholine-gated channel clustering) PMID:14622576
- Axl (AXL receptor tyrosine kinase): acts upstream of or within, IGI with Gas6 PMID:9395235 | involved in, IEA

Genes annotated directly: involved in, IEA (6):
- Dok5 (docking protein 5)
- Irs3 (insulin receptor substrate 3)
- Dok6 (docking protein 6)
- Dok4 (docking protein 4)
- Dok1 (docking protein 1)
- Dok2 (docking protein 2)

Genes annotated directly: involved in, IBA (5):
- Cnksr1 (connector enhancer of kinase suppressor of Ras 1)
- Cnksr2 (connector enhancer of kinase suppressor of Ras 2)
- Cnksr3 (Cnksr family member 3)
- Ipcef1 (interaction protein for cytohesin exchange factors 1)
- Tex16 (testis expressed gene 16)
